# U12-type spliceosomal complex

Organism: Macaca mulatta
Source: Gene Ontology annotations
Aspect: cellular component
Evidence codes: IBA biological aspect of ancestor; IEA electronic annotation

Any spliceosomal complex that forms during the splicing of a messenger RNA primary transcript to excise an intron; the series of U12-type spliceosomal complexes is involved in the splicing of the majority of introns that contain atypical AT-AC terminal dinucleotides, as well as other non-canonical introns. The entire splice site signal, not just the terminal dinucleotides, is involved in determining which spliceosome utilizes the site.

Genes annotated directly (3):
- RBM41 (RNA binding motif protein 41): part of, IBA
- ZCRB1 (zinc finger CCHC-type and RNA binding motif containing 1): part of, IEA; IBA
- ZMAT5 (zinc finger matrin-type 5): part of, IBA

Genes annotated directly: part of, IEA (11):
- SF3B6 (splicing factor 3b subunit 6)
- SF3B3 (splicing factor 3b subunit 3)
- SNRPB (small nuclear ribonucleoprotein polypeptides B and B1)
- SNRPD2 (small nuclear ribonucleoprotein D2 polypeptide)
- SF3B1 (splicing factor 3b subunit 1)
- SF3B4 (splicing factor 3b subunit 4)
- SNRPD1 (small nuclear ribonucleoprotein D1 polypeptide)
- DHX15 (DEAH-box helicase 15)
- SCNM1 (sodium channel modifier 1)
- ZRSR2 (zinc finger CCCH-type, RNA binding motif and serine/arginine rich 2)
- PHF5A (PHD finger protein 5A)

Genes annotated directly: part of, IBA; IEA (5):
- SNRNP35 (small nuclear ribonucleoprotein U11/U12 subunit 35)
- RNPC3 (RNA binding region (RNP1, RRM) containing 3)
- SF3B2 (splicing factor 3b subunit 2)
- SNRNP48 (small nuclear ribonucleoprotein U11/U12 subunit 48)
- SNRPG (small nuclear ribonucleoprotein polypeptide G)

Further genes annotated to more specific terms (33):
- ARMC7 (armadillo repeat containing 7)
- BUD13 (BUD13 homolog)
- CDC5L (cell division cycle 5 like)
- CENATAC (centrosomal AT-AC splicing factor)
- CRNKL1 (crooked neck pre-mRNA splicing factor 1)
- CWC15 (CWC15 spliceosome associated protein homolog)
- CWC22 (CWC22 spliceosome associated protein homolog)
- CWC27 (CWC27 spliceosome associated cyclophilin)
- DDX23 (DEAD-box helicase 23)
- DHX16 (DEAH-box helicase 16)
- EFTUD2 (elongation factor Tu GTP binding domain containing 2)
- GPKOW (G-patch domain and KOW motifs)
- LOC719351
- PLRG1 (pleiotropic regulator 1)
- PPIL2 (peptidylprolyl isomerase like 2)
- PRP4K (pre-mRNA processing factor kinase PRP4K)
- PRPF3 (pre-mRNA processing factor 3)
- PRPF31 (pre-mRNA processing factor 31)
- PRPF4 (pre-mRNA splicing tri-snRNP complex factor PRPF4)
- PRPF8 (pre-mRNA processing factor 8)
- RBM48 (RNA binding motif protein 48)
- RBMX2 (RNA binding motif protein X-linked 2)
- RNF113A (ring finger protein 113A)
- SART1 (spliceosome associated factor 1, recruiter of U4/U6.U5 tri-snRNP)
- SNIP1 (Smad nuclear interacting protein 1)
- SNRNP200 (small nuclear ribonucleoprotein U5 subunit 200)
- SNRNP40 (small nuclear ribonucleoprotein U5 subunit 40)
- SNU13 (small nuclear ribonucleoprotein 13)
- SNW1 (SNW domain containing 1)
- SRRM1 (serine and arginine repetitive matrix 1)
- SRRM2 (serine/arginine repetitive matrix 2)
- TXNL4B (thioredoxin like 4B)
- USP39 (ubiquitin specific peptidase 39)

Identifier: GO:0005689
Synonyms: minor (U12-type) spliceosomal complex; minor spliceosomal complex
Parent terms: is a spliceosomal complex
Child terms with annotated genes: U12-type precatalytic spliceosome (28); U12-type catalytic step 2 spliceosome (33)
